Organism: Homo sapiens
Source: Alliance of Genome Resources disease annotations
Evidence codes: IAGP association of genotype and phenotype; IEA electronic annotation

Associated genes (1):
- NF2 (NF2, moesin-ezrin-radixin like (MERLIN) tumor suppressor): implicated, IAGP | implicated via orthology, IEA based on Nf2 (Mmu)

Associated genes: implicated, IAGP (5):
- MN1 (MN1 proto-oncogene, transcriptional regulator)
- SMARCE1 (SWI/SNF related BAF chromatin remodeling complex subunit E1)
- PDGFB (platelet derived growth factor subunit B)
- SUFU (SUFU negative regulator of hedgehog signaling)
- PTEN (phosphatase and tensin homolog)

Disease: familial meningioma
Identifier: DOID:4586
Parent terms: is a meningioma; is a Hereditary Neoplastic Syndromes
